# Large nose

Organism: Homo sapiens
Source: DisGeNET, all sources
Class: Finding

Score 0.1 to 0.3 (70):
ACTB, ACTG1, ASPH, ATR, BLM, CENPE, CHD3, ERCC8, CTSK, DYNC1I2, EP300, EXTL3, BPTF, GPC4, FGF3, FHL1, ITGA3, LIG4, NBN, NHS, NONO, PCNT, PLAGL1, PMM2, PSMB8,
PEX19, RBBP8, STIM1, TAF6, USP9X, CUL4B, PEX3, AP1S2, EIF4A3, RUSC2, MED12, APC2, EMG1, COG5, STAG2, SRCAP, AP4S1, MAN1B1, MORC2, SPART, TAB2, DENND5A, MED13L, KAT6B, POC1A,
FBXL3, INTU, RLIM, NIN, QRICH1, NSUN2, ACER3, PACS1, MBD5, HYMAI, TBC1D24, LMBR1, BCL11B, DCAF17, TTI2, WDR73, CEP120, VPS13B, UNC80, RNU4ATAC

UMLS: C0426415
